microRNA: hsa-miR-145
Species: Homo sapiens
Database: miRecords validated targets

Validated targets (18):
- ACBD3 (acyl-CoA binding domain containing 3): PMID 19915607
- C11orf58 (chromosome 11 open reading frame 58): PMID 19915607
- CBFB (core-binding factor subunit beta): PMID 19915607
- CCDC25 (coiled-coil domain containing 25): PMID 19915607
- CCNA2 (cyclin A2): PMID 19996289
- CLINT1 (clathrin interactor 1): PMID 19915607
- FBXO28 (F-box protein 28): PMID 19915607
- FSCN1 (fascin actin-bundling protein 1): PMID 20160723
- IGF-IR: PMID 19502786
- IRS1 (insulin receptor substrate 1): PMID 17827156
- KRT7 (keratin 7): PMID 19378336
- MUC1 (mucin 1, cell surface associated): PMID 19996288
- MYC (MYC proto-oncogene, bHLH transcription factor): PMID 19202062
- PARP8 (poly(ADP-ribose) polymerase family member 8): PMID 15131085
- PPP3CA (protein phosphatase 3 catalytic subunit alpha): PMID 19915607
- RASA1 (RAS p21 protein activator 1): PMID 19915607
- RTKN (rhotekin): PMID 19360360
- USP46 (ubiquitin specific peptidase 46): PMID 19915607
